GO term: mitochondrial manganese ion transmembrane transport
Species: Macaca mulatta
Database: Gene Ontology annotations
Description: The process in which a manganese ion is transported across a mitochondrial membrane, into or out of the mitochondrion.
Identifier: GO:1990540
Parent terms: is a manganese ion transmembrane transport
Aspect: biological process
Evidence codes: IEA electronic annotation

Genes annotated directly (1):
- SLC39A8 (solute carrier family 39 member 8): involved in, IEA
